KIF11
Homo sapiens, miEAA, NPInter mature

microRNAs (22):
hsa-miR-30b-3p, hsa-miR-466, hsa-miR-561-3p, hsa-miR-96-3p, hsa-miR-548n, hsa-miR-300, hsa-miR-132-3p, hsa-miR-4305, hsa-miR-30d-3p, hsa-miR-212-3p, hsa-miR-641, hsa-miR-186-3p, hsa-miR-30c-1-3p, hsa-miR-30e-3p, hsa-miR-379-3p, hsa-miR-548k, hsa-miR-452-3p, hsa-miR-1910-5p, hsa-miR-421, hsa-miR-3065-3p, hsa-miR-30a-3p, hsa-miR-381-3p
